microRNA set: POC5
Species: Homo sapiens
Database: miEAA, NPInter mature

microRNAs (53):
hsa-miR-627-5p, hsa-miR-2114-3p, hsa-miR-2054, hsa-miR-524-3p, hsa-miR-548i, hsa-miR-143-3p, hsa-miR-513a-3p, hsa-miR-578, hsa-miR-379-3p, hsa-miR-186-3p, hsa-miR-643, hsa-miR-877-3p, hsa-miR-130a-3p, hsa-miR-520d-3p, hsa-miR-320a-3p, hsa-miR-548w, hsa-miR-134-5p, hsa-miR-1298-5p, hsa-miR-590-3p, hsa-miR-6088, hsa-miR-548j-5p, hsa-miR-330-3p, hsa-miR-548h-5p, hsa-miR-433-3p, hsa-miR-410-3p,
hsa-miR-320b, hsa-miR-543, hsa-miR-544a, hsa-miR-3143, hsa-miR-3163, hsa-miR-374c-5p, hsa-miR-559, hsa-miR-548c-3p, hsa-miR-548a-5p, hsa-miR-216b-5p, hsa-miR-548d-3p, hsa-miR-136-3p, hsa-miR-4770, hsa-miR-302c-3p, hsa-miR-182-3p, hsa-miR-1322, hsa-miR-296-3p, hsa-miR-323a-3p, hsa-miR-6893-3p, hsa-miR-155-3p, hsa-miR-935, hsa-miR-23a-3p, hsa-miR-802, hsa-miR-548b-3p, hsa-miR-370-3p,
hsa-miR-655-3p, hsa-miR-222-3p, hsa-miR-221-3p
